Gene set: nek6
Organism: Homo sapiens
Source: Harmonizome dataset GeneRIF Biological Term Annotations
Set type: biological term
Association: gene-biological term associations from literature-supported statements describing functions of genes
Measurement: association by literature curation
NIMA-related kinase 6. The protein encoded by this gene is a kinase required for progression through the metaphase portion of mitosis. Inhibition of the encoded protein can lead to apoptosis. This protein also can enhance tumorigenesis by suppressing tumor cell senescence. Several transcript variants encoding a few different isoforms have been found for this gene. [provided by RefSeq, Oct 2011] (NCBI Entrez Gene Database, 10783)

Genes (6):
PIN1, APBB1, NEK6, DYNLL1, NEK9, NEK7
